# K48-linked polyubiquitin modification-dependent protein binding

Organism: Danio rerio
Source: Gene Ontology annotations
Aspect: molecular function
Evidence codes: IBA biological aspect of ancestor; IEA electronic annotation; ISS sequence or structural similarity

Binding to a protein upon poly-ubiquitination formed by linkages between lysine residues at position 48 in the target protein.

Genes annotated directly (3):
- mindy1 (MINDY lysine 48 deubiquitinase 1): enables, ISS
- mindy2 (MINDY lysine 48 deubiquitinase 2): enables, IEA
- ubxn1 (UBX domain protein 1): enables, IBA

Identifier: GO:0036435
Parent terms: is a polyubiquitin modification-dependent protein binding
